epidermolysis bullosa
Homo sapiens, Enrichr library OMIM Disease

Set type: genes associated with a disease
Resource: http://www.omim.org/downloads

Genes (13):
- CD151 (CD151 molecule (Raph blood group))
- COL17A1 (collagen type XVII alpha 1 chain)
- COL7A1 (collagen type VII alpha 1 chain)
- DSP (desmoplakin)
- ITGA6 (integrin subunit alpha 6)
- ITGB4 (integrin subunit beta 4)
- KRT14 (keratin 14)
- KRT5 (keratin 5)
- LAMA3 (laminin subunit alpha 3)
- LAMB3 (laminin subunit beta 3)
- LAMC2 (laminin subunit gamma 2)
- MMP1 (matrix metallopeptidase 1)
- PLEC (plectin)
